Disease: nuclear type mitochondrial complex I deficiency 24
Species: Drosophila melanogaster
Database: Alliance of Genome Resources disease annotations
Description: A nuclear type mitochondrial complex I deficiency that has material basis in homozygous or compound heterozygous mutation in the NDUFB9 gene on chromosome 8q24.13.
Identifier: DOID:0112079
Synonyms: MC1DN24; NDUFB9-RELATED CONDITION
Parent terms: is a autosomal recessive disease; is a nuclear type mitochondrial complex I deficiency
Evidence codes: IEA electronic annotation

Associated genes (1):
- ND-B22 (NADH dehydrogenase (ubiquinone) B22 subunit): implicated via orthology, IEA based on NDUFB9 (Hsa)
